Organism: Homo sapiens
Source: Enrichr library Rummagene signatures
Set type: gene sets mined from supplementary tables of open-access papers
Resource: https://rummagene.com/

Labelled up (704):
ABCA1, ABCA3, ABHD2, ABI3BP, ACAN, ACHE, ACTA2, ADAM19, ADAM22, ADAMTS5, ADAMTS6, ADAMTS7, ADCY8, ADGRB1, ADGRB3, ADGRD1, ADGRL2, ADRA2C, AKR1B10, AKR1B15, AKT1S1, ALG9, ALOX12B, ALOX5AP, ANGPTL4,
ANK1, ANKRD29, ANKRD31, ANKRD45, ANKRD52, ANPEP, ANXA2R, AP3B2, APBB1IP, APOL6, ARHGAP22, ARHGAP44, ARHGEF6, ARID3A, ARMH1, ART3, ASPA, ATG4D, ATP13A4, ATP2B4, ATP6V1G2, ATP8A2, ATP8B4, B3GALNT2, B4GALNT3,
B4GALT4, BAALC, BAIAP2L2, BATF2, BCL3, BCO2, BDNF, BEX1, BEX2, BRINP1, BSDC1, BTBD16, BTG1, BTG2, C2CD4A, C2CD4C, C3, CABCOCO1, CABYR, CACNA1B, CACNA1H, CACNB2, CADM3, CADPS, CALHM6,
CAPS2, CAVIN3, CBX6, CCDC122, CCDC170, CCDC68, CCDC71L, CCDC74A, CCDC74B, CCDC88C, CCL26, CCN3, CD109, CD48, CDC50B, CDCP1, CDH10, CDH11, CDH18, CDO1, CEBPD, CELSR3, CEMIP2, CEND1, CFAP70,
CFAP91, CFAP99, CGA, CHRNA9, CHRNB2, CLCA2, CMPK2, CMTM3, CNFN, CNOT12, CNR1, CNTN2, CNTN5, COL1A2, COL23A1, COL5A3, COL8A1, COL9A2, COLGALT2, CPA4, CPNE4, CPOX, CPT1C, CRACDL, CREB3L2,
CREB5, CRIM1, CRYBG2, CSF1, CSRP2, CTNNA2, CXCL10, CXCL11, CXCL12, CXCL14, CXCR4, CYP1B1, CYP7A1, DBNDD1, DCHS1, DDA1, DDR1, DDX25, DDX60, DENND1A, DGAT2, DGKI, DHRS3, DISP3, DKK1,
DLGAP3, DLX2, DMBX1, DMTN, DNAH2, DNAH5, DNAH6, DNAI4, DOCK3, DPM3, DPP6, DQX1, DRAXIN, DRC7, DSEL, DSP, DTX3, DUSP16, DUSP8, DYNLRB1, DYNLRB2, DYNLT2B, DYSF, EBF4, ECE2,
EDNRA, EEPD1, EFEMP1, EFNA1, EHD2, EHD3, ELAVL2, ELMOD1, ENKUR, ENTPD7, EPS8L2, ERBB4, EREG, EVI5L, EYA2, FAM110C, FAM131C, FAM13C, FAM171A1, FAM181B, FAM90A1, FAM90A10, FAM90A12, FAM90A13, FAM90A14,
FAM90A15, FAM90A16, FAM90A17, FAM90A18, FAM90A19, FAM90A20, FAM90A22, FAM90A23, FAM90A24, FAM90A26, FAM90A27P, FAM90A2P, FAM90A5, FAM90A7, FAM90A8, FAM90A9, FAT4, FBXL16, FBXL19, FBXL22, FBXO36, FBXO6, FDXR, FERMT1, FGF1,
FGF20, FGF7, FGFBP3, FGFR3, FLRT1, FMC1, FMC1-LUC7L2, FNDC1, FOXL2, FOXO1, FOXP4, FOXQ1, FRAS1, FREM2, FRRS1L, FSCN1, FST, FURIN, GABBR2, GABRA2, GAD1, GATA3, GBP1, GBP2, GBP3,
GCNT4, GCSAM, GDNF, GINS3, GJB5, GJD2, GJD3, GLI3, GLIPR1L2, GLIS1, GLTPD2, GNB3, GP1BA, GPR119, GPR150, GPR158, GPR68, GREM1, GRHL3, GRIA3, GRIN1, GRIN2C, GRIN3B, GRIP2, GSAP,
GXYLT2, H2AC4, H2AC8, HBQ1, HCN2, HCN4, HELZ2, HFE, HGF, HIC1, HID1, HLA-DRA, HORMAD2, HOXB7, HOXC12, HOXD12, HRK, HS3ST3A1, HS3ST3B1, HSD17B10, HSPB3, HSPB7, HYDIN, ID1, ID3,
IDO1, IFI35, IFI44L, IFIH1, IFIT1, IFIT1B, IFIT2, IFIT3, IFITM1, IFITM2, IFITM3, IGDCC4, IGFN1, IGSF9, IKZF2, IL13RA2, IL6, INA, INAVA, INHBA, INHBB, INHBE, INSYN2A, IQCN, IQSEC3,
ISG15, ITIH5, JCAD, JPH1, JUP, KANK3, KATNAL1, KAZALD1, KCNF1, KCNG1, KCNH8, KCNMA1, KCNN4, KCNS1, KDM7A, KIF17, KIF5C, KLF9, KLHDC3, KLHL35, KLK14, KMO, LGALS2, LHX3, LIF,
LINGO2, LMO4, LMO7, LMTK3, LPO, LRATD2, LRRC43, LRRN1, LRRTM1, LRRTM2, LTBP1, LURAP1L, LUZP2, LYPD5, MAOB, MAP1A, MAP3K7CL, MAP6, MAPRE3, MARCHF4, MARVELD1, MAST4, MATK, MED19, METTL27,
MGAT5B, MMP25, MORN3, MORN5, MOV10L1, MOXD1, MPIG6B, MRC2, MT1X, MT2A, MUC1, MVB12B, MX1, MX2, MYO15B, MYO1G, MYO3B, MYPN, NALF1, NALF2, NAPSA, NDST3, NEBL, NECTIN1, NEFH,
NEFM, NEGR1, NGFR, NHS, NKIRAS2, NKX1-2, NKX3-1, NLGN4X, NLGN4Y, NLRC5, NMI, NMNAT3, NNMT, NOS3, NOTCH3, NOVA2, NPAS3, NPC1, NPTX1, NPTXR, NR4A2, NRCAM, NREP, NT5C1B, NT5C1B-RDH14,
NTM, NTN1, NTN4, NTNG2, NUDT19, NUTM2A, NUTM2B, NUTM2D, NUTM2E, NUTM2F, NUTM2G, OAS3, OASL, ODAD3, OGDHL, OLFM2, OLFML2A, OR1F1, OR1F2P, OR2I1, OR51E2, OSMR, P2RY12, P4HA3, PAPPA,
PATL2, PCDHA1, PCDHA3, PCDHA6, PCDHA7, PCDHA8, PCDHA9, PCDHB10, PCDHB11, PCDHB12, PCDHB13, PCDHB15, PCDHB2, PCDHB5, PCDHB6, PCDHB7, PCDHB8, PCDHB9, PCSK1, PDE4C, PDGFRA, PDGFRL, PDLIM3, PEG3, PGM5,
PHKA1, PID1, PIERCE2, PIEZO2, PITPNM3, PLA2G1B, PLAGL1, PLB1, PLCD3, PLCXD3, PLD5, PLEKHG5, PLEKHG6, PLIN1, PLPP4, PLPPR3, PLXDC1, PMEPA1, POM121L2, POU2AF3, POU4F1, PPP1CB, PPP2R2B, PRDM13, PRKN,
PRNP, PRRT1, PSD2, PSMB9, PSPN, PTGER3, PTGFR, PTGS2, PTHLH, PTPRN, PTPRO, PTPRZ1, RAB27B, RAB37, RAB39B, RAI2, RASD1, RASGEF1B, RASGEF1C, RBKS, RBM24, RBP7, RCVRN, RETREG1, RHCE,
RHD, RIBC1, RIGI, RIPOR3, RNF224, ROBO2, RP1, RSAD2, RSKR, RSPO4, RTL5, RTL8A, RTL8B, RTL8C, RTN1, RUNX1, RUNX1T1, RYR1, SACK1H, SAMD11, SAMD12, SAMD5, SBK1, SCARA5, SCGN,
SCN2A, SCN3A, SCN3B, SDC1, SEC14L4, SECTM1, SEMA3B, SEMA3C, SEMA3D, SEMA6B, SERPINA3, SERPINB7, SERPING1, SERTAD4, SETBP1, SFRP4, SH3GL1, SHANK3, SHFL, SIK1, SLC16A13, SLC16A2, SLC16A3, SLC16A9, SLC17A5,
SLC22A3, SLC22A5, SLC27A2, SLC43A2, SLC45A3, SLC49A3, SLC5A8, SLC6A17, SLC7A11, SLCO5A1, SLITRK5, SMG7, SMIM10, SMIM10L2A, SMIM10L2B, SMOC1, SMTNL1, SNX15, SOCS2, SOCS3, SORBS2, SOX17, SOX30, SOX4, SOX9,
SP8, SPACA9, SPAG17, SPAG6, SPATA17, SPATA4, SPEF2, SPINT1, SPINT2, SPOCD1, SPOCK1, SPRED3, ST6GALNAC5, STC1, STEAP2, STMN2, STMN3, SV2C, SYNGR3, SYT1, SYT3, TACR1, TAFA2, TAPBP, TBX3,
TCAP, TCERG1L, TDRD12, TESC, TFAP2C, TGFBI, TGM1, THBS1, TIMP3, TINCR, TLE6, TLR2, TM4SF1, TMED4, TMEM108, TMEM132D, TMEM145, TMEM151A, TMEM158, TMEM178B, TMEM200A, TMEM200C, TMEM221, TMEM47, TMEM65,
TMEM74B, TNFRSF11A, TNFRSF11B, TNFRSF12A, TNFRSF25, TNRC18, TOX, TP53I11, TPM1, TRAF1, TRAM1L1, TRANK1, TRIM14, TRIM29, TRIM34, TRIM69, TSHR, TSPAN1, TSPAN11, TSPYL4, TTC9, TYMP, UBE2QL1, ULK1, VAT1L,
VEGFC, VSTM2L, VWDE, WDR97, WFIKKN1, XAF1, XK, ZBBX, ZBTB32, ZC3H12B, ZCCHC14, ZCWPW1, ZFR2, ZKSCAN7, ZNF107, ZNF121, ZNF208, ZNF239, ZNF334, ZNF385A, ZNF423, ZNF606, ZNF729, ZNF852, ZNF91,
ZNF99, ZP3, ZSCAN18, ZYX

Gene set: PMC4407272-elife06857s002.xlsx-Hermes shBRG1 Up-List-Ensembl Gene Id
Study: PMC4407272
